# Endothelial cell, Retina vessel

Organism: Mus musculus
Source: CellMarker 2.0
Tissue: Retina vessel
Condition: normal

Marker genes (1):
- Pecam1 (platelet/endothelial cell adhesion molecule 1): experiment (PMID 35021856)

Cell Ontology: CL:0000115
Papers: Single-Cell Transcriptome Analysis Reveals Embryonic Endothelial Heterogeneity at Spatiotemporal Level and Multifunctions of MicroRNA-126 in Mice. Arteriosclerosis, thrombosis, and vascular biology 2022 (PMID 35021856)
